Organism: Homo sapiens
Source: Gene Ontology annotations
Aspect: biological process
Evidence codes: IDA direct assay; IEA electronic annotation; ISS sequence or structural similarity

Genes annotated directly (3):
- CORO1B (coronin 1B): involved in, IDA (has input SSH1) PMID:17350576
- OCLN (occludin): involved in, ISS
- RAB13 (RAB13, member RAS oncogene family): involved in, IEA

GO term: protein localization to cell leading edge
A process in which a protein is transported to, or maintained in, a location within a cell leading edge.
Identifier: GO:1902463
Synonyms: protein localisation in cell leading edge; protein localisation to cell leading edge; protein localization in cell leading edge
Parent terms: is a intracellular protein localization
